# phototaxis

Organism: Dictyostelium discoideum
Source: Gene Ontology annotations
Aspect: biological process
Evidence codes: IGI genetic interaction; IMP mutant phenotype; TAS traceable author statement

The directed movement of a motile cell or organism in response to light.

Genes annotated directly (34):
- act6 (hypothetical protein): acts upstream of or within, TAS PMID:15726806
- DDB_G0287823 (hypothetical protein): acts upstream of or within, IMP PMID:21396932
- DDB_G0287769 (hypothetical protein): acts upstream of or within, IMP PMID:23536703
- act8 (hypothetical protein): acts upstream of or within, TAS PMID:15726806
- gnrA (gelsolin-related protein): acts upstream of or within, IMP PMID:9880334
- act4 (hypothetical protein): acts upstream of or within, TAS PMID:15726806
- srfA (MADS-box transcription factor): acts upstream of or within, IMP (occurs in DDANAT:0000008) PMID:11437439
- rasD (Ras GTPase): involved in, IMP PMID:10837033
- DDB_G0272486 (Arf guanyl-nucleotide exchange factor): acts upstream of or within, IMP PMID:23915312
- act19 (hypothetical protein): acts upstream of or within, TAS PMID:15726806
- act7 (hypothetical protein): acts upstream of or within, TAS PMID:15726806
- act5 (hypothetical protein): acts upstream of or within, TAS PMID:15726806
- midA (DUF185 family protein): acts upstream of or within, IMP PMID:20406883
- DDB_G0274743 (MIZ-type zinc finger-containing protein): acts upstream of or within, IMP PMID:21933174
- act12 (hypothetical protein): acts upstream of or within, TAS PMID:15726806
- mgp2 (Cdc15/Fes/CIP4 domain-containing protein): acts upstream of or within, IGI with mgp1 PMID:18334553
- atg9 (autophagy protein 9): acts upstream of or within, IMP PMID:23056506
- fip-2 (filament-interacting protein): acts upstream of or within, IMP PMID:15383615
- DDB_G0283983 (filamin/ABP280 repeat-containing protein): acts upstream of or within, IMP PMID:21389049
- act1 (hypothetical protein): acts upstream of or within, TAS PMID:15726806
- act14 (hypothetical protein): acts upstream of or within, TAS PMID:15726806
- act21 (hypothetical protein): acts upstream of or within, TAS PMID:15726806
- act10 (hypothetical protein): involved in, TAS PMID:15726806
- act2 (hypothetical protein): acts upstream of or within, TAS PMID:15726806
- abpC (actin binding protein): acts upstream of or within, IMP PMID:17121815; IMP PMID:9480045
- act9 (hypothetical protein): acts upstream of or within, TAS PMID:15726806
- act16 (hypothetical protein): acts upstream of or within, TAS PMID:15726806
- fip-1 (filament-interacting protein): acts upstream of or within, IMP PMID:15383615
- act15 (hypothetical protein): acts upstream of or within, TAS PMID:15726806
- act11 (hypothetical protein): acts upstream of or within, TAS PMID:15726806
- roco4 (ROCO family protein kinase): acts upstream of or within, IMP PMID:34568343
- act20 (hypothetical protein): acts upstream of or within, TAS PMID:15726806
- mgp1 (Cdc15/Fes/CIP4 domain-containing protein): acts upstream of or within, IGI with mgp2 PMID:18334553
- act13 (hypothetical protein): acts upstream of or within, TAS PMID:15726806

Further genes annotated to more specific terms (11):
- hspA (chaperonin 60)
- sglA (S1P lyase)
- snfA (AMP-activated protein kinase alpha subunit)
- sdhA (complex II, flavoprotein subunit)
- forF (actin binding protein)
- napA (component of SCAR regulatory complex)
- cpnA (copine A)
- frmA (FERM domain-containing protein)
- gefE (Ras guanine nucleotide exchange factor)
- vilA (hypothetical protein)
- gefL (Ras guanine nucleotide exchange factor)

Identifier: GO:0042331
Synonyms: phototactic behavior; phototactic behaviour; taxis in response to light
Parent terms: is a response to light stimulus; is a energy taxis
Child terms with annotated genes: positive phototaxis (13)
